positive regulation of transcription by RNA polymerase II
Caenorhabditis elegans, Gene Ontology annotations

Any process that activates or increases the frequency, rate or extent of transcription from an RNA polymerase II promoter.

Identifier: GO:0045944
Synonyms: activation of transcription from RNA polymerase II promoter; positive regulation of transcription from Pol II promoter; positive regulation of transcription from RNA polymerase II promoter; stimulation of transcription from RNA polymerase II promoter; up regulation of transcription from RNA polymerase II promoter; up-regulation of transcription from RNA polymerase II promoter
Parent terms: is a regulation of transcription by RNA polymerase II; is a positive regulation of DNA-templated transcription
Regulates: positively regulates transcription by RNA polymerase II
Child terms with annotated genes: positive regulation of transcription elongation by RNA polymerase II (12); positive regulation of transcription initiation by RNA polymerase II (4)
Aspect: biological process
Evidence codes: IBA biological aspect of ancestor; IDA direct assay; IEA electronic annotation; IGI genetic interaction; IMP mutant phenotype; ISS sequence or structural similarity

Genes annotated directly (170):
- aha-1: involved in, IDA PMID:17628356; IEA
- ahr-1: involved in, ISS
- alr-1: involved in, IMP (has input mec-3; occurs in touch receptor neuron) PMID:21368126; IMP (has input rbr-2) PMID:31691806
- apr-1: involved in, IMP PMID:10766743
- aptf-1: involved in, IMP (has input flp-11; occurs in RIS) PMID:26949257; IBA
- aptf-3: involved in, ISS; IBA
- aptf-4: involved in, ISS; IBA
- ast-1 (Transcription factor ast-1): involved in, IMP PMID:19287374; IGI with ceh-20 (has input bas-1) PMID:23788625; IGI with ceh-43 (has input cat-2) PMID:23788625
- atf-2 (Transcription factor atf-2): involved in, IMP (has input lin-48; occurs in excretory duct cell) PMID:16310763
- atf-6 (Transcription factor atf-6 homolog): involved in, IMP (has input let-607) PMID:16184190; IMP (has input apy-1) PMID:18216284
- atf-7: involved in, IMP PMID:20369020
- bar-1: involved in, IDA PMID:10952315; IDA PMID:11560894; IMP PMID:9716532; IBA
- blmp-1 (B lymphocyte-induced maturation protein 1 homolog): involved in, IMP (has input bed-3) PMID:26234645
- camt-1: involved in, IMP (has input cmd-1) PMID:34499028
- cbp-1: involved in, IGI with taf-1 PMID:14726532; IBA; IEA
- cebp-1: involved in, IMP (has input svh-2; part of positive regulation of axon extension involved in regeneration) PMID:26484536; IMP (has input cebp-1; has input nipi-3; has input vhp-1) PMID:34407394
- ceh-10: involved in, IMP (has input ttx-3; occurs in AIY) PMID:11493519; IMP PMID:15177025
- ceh-14: involved in, IGI with ttx-1 (has input gcy-8; occurs in AFD; has input gcy-18; occurs in AFD; has input ntc-1) PMID:25614239; IMP (has input gcy-8; occurs in AFD; has input gcy-18; occurs in AFD; has input nlp-21) PMID:25614239
- ceh-16: involved in, IMP PMID:15659483
- ceh-17: involved in, IDA PMID:15489331
- ceh-20: involved in, IMP (has input egl-1) PMID:16421192; IBA
- ceh-22: involved in, IMP PMID:11783006
- ceh-23 (Homeobox protein ceh-23): involved in, IMP (has input sra-11; occurs in AIY) PMID:11493519
- ceh-28: involved in, IMP (has input dbl-1; occurs in M4 neuron) PMID:24690231
- ceh-36: involved in, IMP (has input odr-1; occurs in AWC) PMID:14536063; IMP (has input ceh-36; occurs in AWC) PMID:20150279
- cep-1: involved in, IDA (has input fasn-1) PMID:16582625
- ces-2: involved in, IMP (has input lin-48; occurs in excretory duct cell) PMID:16310763
- cfi-1: involved in, IMP (has input nmr-1; occurs in neuron) PMID:11959845
- che-1: involved in, IMP PMID:12588839
- cky-1: involved in, IDA PMID:17628356
- clk-1: involved in, IMP (has input glna-1) PMID:25961505
- cmk-1: involved in, IMP PMID:14711416
- crh-1: involved in, IMP (has input tph-1) PMID:19035344; IMP (has input daf-7; part of dauer entry; occurs in ASI) PMID:34260587
- daf-1 (Cell surface receptor daf-1): involved in, IMP PMID:9834189
- daf-12: involved in, IDA PMID:15611047; IDA PMID:19342589; IMP (has input mir-241) PMID:19342589; IBA
- daf-16: involved in, IDA PMID:11124266; IMP (has input sod-3) PMID:15905404; IMP PMID:19454349
- daf-19: involved in, IMP (has input tmem-107) PMID:26595381
- daf-2 (Insulin-like receptor subunit beta;Protein kinase domain-containing protein;receptor protein-tyrosine kinase): involved in, IMP (has input ubh-4; occurs in intestine) PMID:23770237
- daf-4: involved in, IMP (has input cnc-2) PMID:19198592; IMP PMID:9834189
- daf-7: involved in, IMP PMID:9834189
- daf-8: involved in, IMP PMID:9834189; IBA
- dbl-1: involved in, IMP (has input cnc-2) PMID:19198592
- dcp-66: involved in, IMP PMID:16159881
- dmd-3: acts upstream of or within, IGI with mab-3 (has input eff-1) PMID:18550714; IGI with mab-3 (has input dmd-3) PMID:18550714; IMP (has input eff-1) PMID:18550714; IMP (has input dmd-3) PMID:18550714
- dop-3: involved in, IMP PMID:19454349
- egl-38: involved in, IMP (has input lin-48) PMID:11532910; IMP (has input ced-9; part of apoptotic process) PMID:17021039; IMP (has input nlp-2; occurs in uv1; has input nlp-7; occurs in uv1) PMID:31398431
- egl-43: involved in, IMP PMID:32203506
- egl-44: involved in, IMP PMID:11274062; IGI with yap-1 PMID:23396260
- egl-5: involved in, IMP (has input ceh-7) PMID:9914419
- elt-1 (GATA-type domain-containing protein;Transcription factor elt-1): involved in, IDA PMID:19591818; IMP (has input bro-1) PMID:21829390; IDA PMID:7473742; IBA
- elt-2: involved in, IDA PMID:14573471; IDA (has input spl-1) PMID:15734735; IMP (has input pho-1) PMID:15734735; IMP (has input mtl-1) PMID:16968778; 6 more
- elt-3 (Transcription factor elt-3): involved in, IMP (has input nlp-29; part of defense response to fungus) PMID:18636113; IMP (has input gpdh-1; part of hyperosmotic salinity response) PMID:18636113; IMP (has input gpdh-1; part of response to osmotic stress; occurs in intestine) PMID:20126308; IGI with skn-1 (has input gst-4; has input skn-1) PMID:28600327; 4 more
- elt-4: involved in, IMP (has input hrg-1; occurs in intestine; has input heme) PMID:20938051; IMP (has input daf-16; occurs in intestine; part of determination of adult lifespan; has input daf-16; occurs in intestine) PMID:24834345
- end-1: involved in, IDA PMID:10760276; IBA
- ets-4: involved in, IMP (has input svh-2; part of positive regulation of axon extension involved in regeneration) PMID:26484536
- fax-1: involved in, IMP PMID:16183052; IDA PMID:18179707; IBA; IEA
- fkh-2: involved in, IMP PMID:17510633
- fkh-9: involved in, IMP (has input vit-2) PMID:26963674
- fos-1 (Transcription factor fos-1): involved in, IMP PMID:17488621; IMP PMID:17573066
- glp-1: involved in, IDA PMID:9003776
- ham-1: involved in, IMP (has input pig-1) PMID:23946438
- ham-3: involved in, IMP PMID:32417234
- hcf-1: involved in, IGI with UniProtKB:P06492 PMID:11711630
- hda-1: involved in, IMP (has input hsp-16.1; happens during response to hypoxia) PMID:23229554
- hif-1: involved in, IMP (has input tph-1; happens during response to axon injury) PMID:26790951
- his-1: involved in, IMP (happens during response to hypoxia; has input hsp-16.1) PMID:23229554
- his-10: involved in, IMP (happens during response to hypoxia; has input hsp-16.1) PMID:23229554
- his-14: involved in, IMP (happens during response to hypoxia; has input hsp-16.1) PMID:23229554
- his-18: involved in, IMP (happens during response to hypoxia; has input hsp-16.1) PMID:23229554
- his-26 (Histone H4): involved in, IMP (happens during response to hypoxia; has input hsp-16.1) PMID:23229554
- his-28: involved in, IMP (happens during response to hypoxia; has input hsp-16.1) PMID:23229554
- his-31: involved in, IMP (happens during response to hypoxia; has input hsp-16.1) PMID:23229554
- his-37: involved in, IMP (happens during response to hypoxia; has input hsp-16.1) PMID:23229554
- his-38: involved in, IMP (happens during response to hypoxia; has input hsp-16.1) PMID:23229554
- his-46 (Histone H4): involved in, IMP (happens during response to hypoxia; has input hsp-16.1) PMID:23229554
- his-5: involved in, IMP (happens during response to hypoxia; has input hsp-16.1) PMID:23229554
- his-50: involved in, IMP (happens during response to hypoxia; has input hsp-16.1) PMID:23229554
- his-56: involved in, IMP (happens during response to hypoxia; has input hsp-16.1) PMID:23229554
- his-60: involved in, IMP (happens during response to hypoxia; has input hsp-16.1) PMID:23229554
- his-64: involved in, IMP (happens during response to hypoxia; has input hsp-16.1) PMID:23229554
- his-67: involved in, IMP (happens during response to hypoxia; has input hsp-16.1) PMID:23229554
- hizr-1: involved in, IMP (part of intracellular zinc ion homeostasis; has input cdf-2; part of intracellular zinc ion homeostasis; has input ttm-1; part of intracellular zinc ion homeostasis) PMID:28095401
- hlh-1: involved in, IDA PMID:19261701; IMP PMID:19261701
- hlh-17: involved in, IMP (has input dop-1; has input dop-2; has input dop-3; has input egl-10) PMID:21688290; IBA
- hlh-2: involved in, IGI with hlh-8 PMID:11799068; IMP PMID:14660442; IMP PMID:14701877; IGI with hlh-8 PMID:16480708; 3 more
- hlh-3: acts upstream of or within, IMP (has input unc-40) PMID:18586090 | involved in, IMP (occurs in ADL; part of response to food; has input srh-234) PMID:27487365; IBA
- hlh-30: involved in, IMP (part of defense response to Gram-positive bacterium) PMID:24882217
- hlh-4: involved in, IMP (occurs in ADL; part of response to food; has input srh-234) PMID:27487365; IBA
- hlh-6: involved in, IMP PMID:18927627
- hlh-8: involved in, IGI with hlh-2 PMID:11799068; IGI with hlh-2 PMID:16480708; IGI with hlh-2 PMID:9716413
- hmg-1.2: involved in, IMP (has input hsp-16.1; happens during response to hypoxia) PMID:23229554
- hmp-2: involved in, IDA PMID:11560894; IBA
- hsf-1: involved in, IMP PMID:15611166; IMP (happens during response to heat) PMID:26759377
- ire-1: involved in, IGI with apy-1 (has input hsp-4) PMID:18216284; IMP (has input apy-1) PMID:18216284
- irx-1: involved in, IMP (has input unc-8; part of neuron remodeling) PMID:34045310
- isw-1: involved in, IMP (has input hsp-16.1; happens during response to hypoxia) PMID:23229554; IBA; IEA
- lag-1: involved in, IMP PMID:12074555; IMP PMID:32839181
- ldb-1: involved in, IMP PMID:32417234; IBA
- let-526: involved in, IMP (has input psa-3) PMID:22119053
- lim-4: involved in, IMP (occurs in RID; has input ser-2) PMID:14568548; IEA
- lim-6: involved in, IMP (has input unc-25; occurs in DVB; has input unc-25; occurs in RIS; has input unc-25) PMID:10068647; IMP (occurs in RIS; has input ser-4; occurs in RIS; has input dop-1; occurs in RIS) PMID:14568548; IMP (has input aptf-1; occurs in RIS) PMID:26949257; IEA
- lim-7: involved in, IEA; IBA
- lin-26: involved in, IMP (has input ajm-1; has input dlg-1; has input che-14) PMID:11437447
- lin-41: acts upstream of or within, IMP (has input dmd-3) PMID:18550714
- lin-59: involved in, IMP PMID:10511553
- mab-3: acts upstream of or within, IGI with dmd-3 (has input eff-1) PMID:18550714; IGI with dmd-3 (has input dmd-3) PMID:18550714
- mab-5: involved in, IMP (has input egl-1) PMID:16421192; IBA
- mec-3: involved in, IGI with unc-86 (has input mec-3) PMID:21368126; IMP (has input alr-1; occurs in touch receptor neuron) PMID:21368126; IDA (has input mec-3) PMID:7664734; IMP (has input mec-4) PMID:9735371
- mef-2: involved in, IMP PMID:18510933; IEA; IBA
- mig-32: involved in, IMP (has input ttx-3) PMID:19211678
- mls-2: involved in, IMP PMID:16107479; IMP (has input ceh-36; occurs in AWC) PMID:20150279
- mpk-1: involved in, IMP (happens during defense response to bacterium) PMID:27525822
- mrg-1: involved in, IGI with mep-1 PMID:17215300
- mxl-3: involved in, IMP (has input ins-3; occurs in intestine; part of response to food) PMID:27487365; IBA
- mys-1: involved in, IMP (has input daf-16; has input sod-3; has input hsp-12.6) PMID:28794203
- nfi-1: involved in, IMP PMID:16242019
- ngn-1: involved in, IMP (has input unc-42; has input hlh-34) PMID:32273286; IBA
- nhr-176: involved in, IMP PMID:23922869; IMP PMID:25406993
- nhr-23: acts upstream of or within, IMP (has input acn-1; occurs in seam cell) PMID:14559923 | involved in, IMP (has input let-7; has input mlt-10; has input fbn-1; has input lin-42; has input nhr-23) PMID:35968765
- nhr-25: acts upstream of or within, IMP (has input acn-1; occurs in seam cell) PMID:14559923
- nhr-49: involved in, IMP PMID:15719061; IMP (part of response to starvation; has input ipla-2) PMID:24854345
- nhr-6: involved in, IDA PMID:20506374
- nhr-67: involved in, IDA PMID:18179707; IMP (has input cki-1; occurs in anchor cell) PMID:26506306; IBA
- nhr-76: involved in, IMP (has input atgl-1; occurs in intestine) PMID:24120942
- nhr-80: involved in, IMP PMID:16839188
- nsy-1: involved in, IMP (has input pgp-5) PMID:17888400
- nurf-1 (Bromo domain-containing protein;Bromodomain-containing protein;DDT domain-containing protein;Nucleosome-remodeling factor subunit NURF301;Nucleosome-remodeling factor subunit NURF301-like): involved in, IMP (has input hsp-16.1; happens during response to hypoxia) PMID:23229554
- odr-7: involved in, IDA PMID:15489331; IMP (has input odr-10) PMID:8601313
- pal-1: involved in, IMP (has input ced-3) PMID:17329362; IDA PMID:19261701; IMP PMID:8861906
- pax-2: involved in, IMP (has input ced-9; part of apoptotic process) PMID:17021039
- peb-1: involved in, IDA PMID:12095247
- pha-4: involved in, IDA PMID:12095247; IMP PMID:21906946; IMP PMID:9584117
- pmk-1: involved in, IMP (has input pgp-5) PMID:17888400; IMP PMID:19454349; IMP PMID:30789901
- pop-1: involved in, IDA PMID:10952315; IMP (has input mab-5; occurs in Q lineage cell) PMID:10952315; IDA PMID:15935762; IDA (has input ceh-22) PMID:16461282; 2 more
- ref-2: involved in, IMP (has input ttx-3; occurs in ABplpapaaa; has input ttx-3; occurs in ABprpapaaa) PMID:19386265; IBA
- rnt-1: involved in, IMP (has input vhp-1; happens during response to oxidative stress) PMID:22308034
- sbp-1: involved in, IMP PMID:12530969
- sea-1: involved in, IMP PMID:16139225
- sek-1 (Dual specificity mitogen-activated protein kinase kinase sek-1): involved in, IMP (has input pgp-5) PMID:17888400
- sel-8: involved in, IDA PMID:10830967
- sem-4: involved in, IMP (has input lin-39) PMID:10926783
- skn-1 (BZIP domain-containing protein;Protein skinhead-1): involved in, IMP (has input gcs-1; occurs in intestine; has input gcs-1; occurs in ASI) PMID:12869585; IMP PMID:24068940; IMP (has input riok-1; occurs in intestine) PMID:25688864; IMP PMID:28600327
- sma-3: involved in, IMP (has input cnc-2) PMID:19198592; IEA
- sma-6: involved in, IMP PMID:12679110; IMP (has input cnc-2) PMID:19198592
- spat-3: involved in, IMP (has input ttx-3) PMID:19211678
- spe-44: involved in, IDA (has input spe-18) PMID:22570621; IBA
- sptf-3: involved in, IDA (has input pig-1; has input egl-1) PMID:23851392; IMP (has input end-1; has input end-3) PMID:26434722
- sta-1: involved in, IDA PMID:16873887
- sys-1: involved in, IDA (has input ceh-22) PMID:16461282; IMP (has input ceh-22) PMID:16461282
- taf-10: involved in, IMP PMID:11566890
- taf-9: involved in, IMP PMID:11566890
- tax-2: involved in, IMP PMID:14711416
- tax-4: involved in, IMP PMID:14711416
- tbx-35: involved in, IMP PMID:19605496
- tir-1: involved in, IMP (has input pgp-5; occurs in pharynx) PMID:17888400
- tlf-1 (TATA box-binding protein-like 1): involved in, IMP PMID:11030349; IMP PMID:11030350; IMP PMID:14726532
- tlp-1: acts upstream of or within, IMP (has input dmd-3) PMID:18550714
- trr-1: involved in, IMP (has input daf-16; has input sod-3; has input hsp-12.6) PMID:28794203
- ttx-1 (Homeobox protein ttx-1): involved in, IMP (has input gcy-8; occurs in AFD; has input nhr-38; occurs in AFD; has input ceh-14) PMID:11580895; IMP (has input ver-1; happens during response to heat; occurs in amphid sheath cell) PMID:22298710; IGI with ceh-14 (has input gcy-8; occurs in AFD; has input gcy-18; occurs in AFD; has input ntc-1) PMID:25614239; IMP (has input gcy-8; occurs in AFD; has input gcy-18; occurs in AFD; has input ntc-1) PMID:25614239; 1 more
- ttx-3 (LIM/homeobox protein ttx-3): involved in, IMP (has input ceh-23; occurs in AIY; has input ttx-3; occurs in AIY; has input kal-1) PMID:11493519; IMP (occurs in AIY; has input ser-2) PMID:14568548; IMP (has input ceh-10) PMID:15177025; IMP PMID:24353061; 1 more
- unc-120 (Serum response factor homolog): involved in, IEA; IBA
- unc-3 (Transcription factor unc-3): involved in, IMP (occurs in ABalappaapp; has input egl-1) PMID:25790851; IMP (has input unc-129; occurs in motor neuron; has input unc-53; occurs in motor neuron; has input unc-8) PMID:28056346
- unc-30: involved in, IMP PMID:10414952; IDA PMID:11517269; IMP PMID:11517269
- unc-42: involved in, IMP PMID:16183052
- unc-86: involved in, IDA (has input mec-3) PMID:10899123; IMP PMID:11959845; IDA (has input mec-3) PMID:7664734; IMP (has input mec-4) PMID:9735371; 1 more
- vab-3: involved in, IMP PMID:12679110; IEA
- wrm-1: involved in, IDA PMID:11560894; IBA
- xbp-1: involved in, IMP (has input let-607) PMID:16184190
- yap-1: involved in, IGI with egl-44 PMID:23396260; IBA
- zip-2: involved in, IMP (has input irg-1) PMID:20133860

Genes annotated directly: involved in, IEA (22):
- atf-4 (Transcription factor atf-4 homolog)
- atfs-1 (Stress activated transcription factor atfs-1)
- C09F5.3 (Putative zinc finger protein C09F5.3)
- C27A2.7 (C2H2-type domain-containing protein)
- C34H4.5 (C2H2-type domain-containing protein)
- ceh-8 (Homeobox domain-containing protein;Homeobox protein ceh-8)
- dve-1 (Homeobox protein dve-1)
- F26A10.2 (C2H2-type domain-containing protein)
- grh-1 (GRHL1/CP2 C-terminal domain-containing protein;Grainyhead-like protein 1 homolog;Grh/CP2 DB domain-containing protein)
- lin-29 (C2H2-type domain-containing protein;Zinc finger transcription factor lin-29)
- lst-5 (C2H2-type domain-containing protein)
- maf-1 (Neural retina-specific leucine zipper protein)
- nfyb-1 (Nuclear transcription factor Y subunit nfyb-1)
- pat-9 (C2H2-type domain-containing protein;Zinc finger protein pat-9)
- pqm-1 (Zinc finger transcription factor pqm-1)
- R10E4.11 (C2H2-type domain-containing protein)
- Y37E11B.1 (C2H2-type domain-containing protein)
- zfp-2 (Zinc finger protein zfp-2)
- zip-3 (Transcription factor zip-3)
- zip-9 (BZIP domain-containing protein)
- ztf-23 (C2H2-type domain-containing protein)
- ztf-6 (Zinc finger protein ztf-6)

Genes annotated directly: involved in, IBA (71):
akir-1, aptf-2, attf-5, btf-1, C05C9.3, ccnk-1, cec-10, ceh-40, cic-1, cit-1.1, cit-1.2, cnd-1, crtc-1, csb-1, dpy-22, egl-18, elt-6, elt-7, end-3, F36F2.1, gmeb-1, gmeb-2, gmeb-3, hlh-14, hlh-16,
hlh-31, hlh-32, hsr-9, jun-1, let-19, lin-32, lin-39, lpin-1, mcrs-1, mdt-19, med-1, med-2, mxl-1, nhr-111, nhr-2, nhr-229, nhr-236, nhr-48, nhr-7, nhr-8, nhr-85, pcaf-1, pqn-15, pqn-21, pqn-73,
rha-1, sam-10, sea-2, sem-2, set-16, sex-1, smrd-1, sox-2, sox-3, sox-4, sumv-2, swsn-4, taf-3, tag-243, tra-1, unc-55, unc-62, vab-23, Y75B7B.2, ZK930.2, ztf-14

Complexes and other annotated entities (1):
- CSL-Notch-Mastermind transcription factor complex: involved in, IEA

Further genes annotated to more specific terms (15):
ntl-9, rpt-4, ell-1, mdt-18, ccf-1, ntl-4, ntl-3, cdc-73, cdk-12, let-49, gtf-2F1, T13F2.2, ntl-2.1, let-711, ntl-11
